Organism: Homo sapiens
Source: Harmonizome dataset CCLE Cell Line Gene Mutation Profiles
Set type: cell line
Association: gene-cell line associations by mutation of gene in cell line
Measurement: gene mutation by hybrid capture sequencing

Genes (81):
- BRD2 (bromodomain containing 2)
- WNK4 (WNK lysine deficient protein kinase 4)
- MAPK11 (mitogen-activated protein kinase 11)
- MAPKBP1 (mitogen-activated protein kinase binding protein 1)
- LRP1B (LDL receptor related protein 1B)
- CASP1 (caspase 1)
- OBSCN (obscurin, cytoskeletal calmodulin and titin-interacting RhoGEF)
- MAPKAPK3 (MAPK activated protein kinase 3)
- PRKDC (protein kinase, DNA-activated, catalytic subunit)
- CASK (calcium/calmodulin dependent serine protein kinase)
- MAP3K1 (mitogen-activated protein kinase kinase kinase 1)
- UBR5 (ubiquitin protein ligase E3 component n-recognin 5)
- MAML3 (mastermind like transcriptional coactivator 3)
- CLTCL1 (clathrin heavy chain like 1)
- PIK3C2G (phosphatidylinositol-4-phosphate 3-kinase catalytic subunit type 2 gamma)
- MAP3K14 (mitogen-activated protein kinase kinase kinase 14)
- GRIA3 (glutamate ionotropic receptor AMPA type subunit 3)
- ATRX (ATRX chromatin remodeler)
- TEK (TEK receptor tyrosine kinase)
- TNRC6B (trinucleotide repeat containing adaptor 6B)
- BIRC5 (baculoviral IAP repeat containing 5)
- FN1 (fibronectin 1)
- HOXC11 (homeobox C11)
- PAX3 (paired box 3)
- VEGFC (vascular endothelial growth factor C)
- APC (APC regulator of Wnt signaling pathway)
- WNK1 (WNK lysine deficient protein kinase 1)
- ADGRG4 (adhesion G protein-coupled receptor G4)
- MECOM (MDS1 and EVI1 complex locus)
- ADHFE1 (alcohol dehydrogenase iron containing 1)
- IL1RN (interleukin 1 receptor antagonist)
- GAS7 (growth arrest specific 7)
- PREX2 (phosphatidylinositol-3,4,5-trisphosphate dependent Rac exchange factor 2)
- STK36 (serine/threonine kinase 36)
- FLI1 (Fli-1 proto-oncogene, ETS transcription factor)
- TRIM67 (tripartite motif containing 67)
- CCR6 (C-C motif chemokine receptor 6)
- MYLK (myosin light chain kinase)
- PLEKHA5 (pleckstrin homology domain containing A5)
- CXCL12 (C-X-C motif chemokine ligand 12)
- RB1 (RB transcriptional corepressor 1)
- ABCA3 (ATP binding cassette subfamily A member 3)
- STK31 (serine/threonine kinase 31)
- DDX10 (DEAD-box helicase 10)
- KLK7 (kallikrein related peptidase 7)
- EPS15 (epidermal growth factor receptor pathway substrate 15)
- PIK3CG (phosphatidylinositol-4,5-bisphosphate 3-kinase catalytic subunit gamma)
- FLT1 (fms related receptor tyrosine kinase 1)
- EP300 (EP300 lysine acetyltransferase)
- NCAM1 (neural cell adhesion molecule 1)
- RICTOR (RPTOR independent companion of MTOR complex 2)
- HNF1A (HNF1 homeobox A)
- ILK (integrin linked kinase)
- NTRK3 (neurotrophic receptor tyrosine kinase 3)
- KIT (KIT proto-oncogene, receptor tyrosine kinase)
- TMEM74 (transmembrane protein 74)
- STK33 (serine/threonine kinase 33)
- UNC13C (unc-13 homolog C)
- TTN (titin)
- LATS2 (large tumor suppressor kinase 2)
- CEP43 (centrosomal protein 43)
- TPR (translocated promoter region, nuclear basket protein)
- TMEM123 (transmembrane protein 123)
- CARD10 (caspase recruitment domain family member 10)
- PIK3CA (phosphatidylinositol-4,5-bisphosphate 3-kinase catalytic subunit alpha)
- MAP2K5 (mitogen-activated protein kinase kinase 5)
- EPHA6 (EPH receptor A6)
- TGFB2 (transforming growth factor beta 2)
- SCYL3 (SCY1 like pseudokinase 3)
- TMEM200A (transmembrane protein 200A)
- PRKCA (protein kinase C alpha)
- NEK3 (NIMA related kinase 3)
- BIRC6 (baculoviral IAP repeat containing 6)
- AAK1 (AP2 associated kinase 1)
- PTPRT (protein tyrosine phosphatase receptor type T)
- RECQL4 (RecQ like helicase 4)
- TP63 (tumor protein p63)
- ERBB3 (erb-b2 receptor tyrosine kinase 3)
- TP53 (tumor protein p53)
- TRPS1 (transcriptional repressor GATA binding 1)
- MAP4K3 (mitogen-activated protein kinase kinase kinase kinase 3)

Gene set: DMS153
disease: carcinoma; small cell lung cancer (lung primary) (Cell Line Ontology, CLO_0002796)
